cuticle
Drosophila melanogaster, FlyEnrichr library Anatomy GeneRIF Predicted zscore

Set type: genes predicted for the term from their co-expression with genes already linked to it

Genes (28):
Inx2, hh, ds, B-H1, Dll, Egfr, Rab23, shf, goe, tnc, knk, Inx3, Nep2, tyn, hbs, Cirl, pk, Cyp301a1, dy, m, ed, sano, shg, wg, Wnt5,
kkv, serp, drl
